TSG101 (tumor susceptibility 101)
Homo sapiens, RegNetwork

Targets (36):
- AATF (apoptosis antagonizing transcription factor)
- AR (androgen receptor)
- CDKN1A (cyclin dependent kinase inhibitor 1A)
- CEP55 (centrosomal protein 55)
- DAXX (death domain associated protein)
- DMAP1 (DNA methyltransferase 1 associated protein 1)
- DNMT1 (DNA methyltransferase 1)
- EGFR (epidermal growth factor receptor)
- EP300 (EP300 lysine acetyltransferase)
- GGA1 (golgi associated, gamma adaptin ear containing, ARF binding protein 1)
- GGA3 (golgi associated, gamma adaptin ear containing, ARF binding protein 3)
- GMCL1 (germ cell-less 1, spermatogenesis associated)
- HCK (HCK proto-oncogene, Src family tyrosine kinase)
- HGS (hepatocyte growth factor-regulated tyrosine kinase substrate)
- IQGAP1 (IQ motif containing GTPase activating protein 1)
- KRT15 (keratin 15)
- LRSAM1 (leucine rich repeat and sterile alpha motif containing 1)
- MDM2 (MDM2 proto-oncogene)
- MVB12A (multivesicular body subunit 12A)
- MVB12B (multivesicular body subunit 12B)
- NR3C1 (nuclear receptor subfamily 3 group C member 1)
- PDCD6IP (programmed cell death 6 interacting protein)
- PPFIBP2 (PPFIB scaffold protein 2)
- REG4 (regenerating family member 4)
- ROCK1 (Rho associated coiled-coil containing protein kinase 1)
- SCAMP3 (secretory carrier membrane protein 3)
- SNF8 (SNF8 subunit of ESCRT-II)
- TOM1L1 (target of myb1 like 1 membrane trafficking protein)
- TP53 (tumor protein p53)
- UBA52 (ubiquitin A-52 residue ribosomal protein fusion product 1)
- VPS28 (VPS28 subunit of ESCRT-I)
- VPS36 (vacuolar protein sorting 36 homolog)
- VPS37A (VPS37A subunit of ESCRT-I)
- VPS37B (VPS37B subunit of ESCRT-I)
- VPS37C (VPS37C subunit of ESCRT-I)
- VPS37D (VPS37D subunit of ESCRT-I)
